LATS1
Homo sapiens, Harmonizome dataset Kinase Library Serine Threonine Kinome Atlas

large tumor suppressor kinase 1. The protein encoded by this gene is a putative serine/threonine kinase that localizes to the mitotic apparatus and complexes with cell cycle controller CDC2 kinase in early mitosis. The protein is phosphorylated in a cell-cycle dependent manner, with late prophase phosphorylation remaining through metaphase. The N-terminal region of the protein binds CDC2 to form a complex showing reduced H1 histone kinase activity, indicating a role as a negative regulator of CDC2/cyclin A. In addition, the C-terminal kinase domain binds to its own N-terminal region, suggesting potential negative regulation through interference with complex formation via intramolecular binding. Biochemical and genetic data suggest a role as a tumor suppressor. This is supported by studies in knockout mice showing development of soft-tissue sarcomas, ovarian stromal cell tumors and a high sensitivity to carcinogenic treatments. Two protein-coding transcripts and one non-protein coding transcript have been found for this gene. [provided by RefSeq, Jul 2012] (NCBI Entrez Gene Database, 9113)

Set type: kinase
Association: substrate-kinase associations from high-thorughput phosphoproteomics data
Measurement: protein phosphorylation by PSPA

Genes (100):
CIT HEXIM1 CHGB NCBP1 ARHGAP39 NCOR2 LMO7 MATR3 KRCC1 EPC1 TNNI3 MACF1 MED13 WNK1 TJP2 TJP3 CTDP1 MKI67 KATNIP ARHGEF11 SGK3 RET VAMP8 PLXNB1 OSBP
CD163L1 PABPC1 PABPC3 PABPC4 ALKBH5 LAP3 TRIP12 PABPC1L2B CDKL5 FRMD4A RTL1 PRR11 CCNT1 PDE1B SIK2 HTT TNRC6B KMT2D BAHD1 CRY1 NEO1 ZNF845 TSSC4 SNRK CEP170B
NSRP1 PTDSS1 TGFB1I1 SIAH1 GTF3C6 CDK11A CDK11B PAXBP1 ZNF622 CNKSR1 TBC1D15 HK2 ZC3H12A CAMSAP1 CAMKK1 FKBP15 SAMD4B SPAST ARCN1 PLCD1 FANCA AFF4 USP6NL NUMBL XPC
DENND4A KIF1C BOD1L1 NUMB NELFA TOP2A NKD2 DHX34 CHD2 UBE2O LATS2 FAAP100 PXN RBM12B DNAJB14 DEK PBXIP1 LRATD2 BAG6 ARHGEF6 SMG5 DLG5 CSPP1 IRF2BP2 LATS1
